carnitine O-acetyltransferase activity
Canis lupus familiaris, Gene Ontology annotations

Catalysis of the reaction: acetyl-CoA + carnitine = (R)-O-acetylcarnitine + CoA.

Identifier: GO:0004092
Parent terms: is a carnitine O-acyltransferase activity; is a O-acetyltransferase activity
Aspect: molecular function
Evidence codes: IBA biological aspect of ancestor; IEA electronic annotation

Genes annotated directly (1):
- CRAT (carnitine O-acetyltransferase): enables, IEA; IBA
